Transcription factor: sea-2 (Signal element on autosome protein 2)
Species: Caenorhabditis elegans
Database: TransmiR v3, ChIP-seq

Level 1: binding at a predicted promoter (1):
cel-mir-249
